increased activity of thyroid gland
Mus musculus, Mouse Genome Informatics, Mammalian Phenotype annotations of single-gene genotypes

increased function of this endocrine gland that normally produces hormones that regulate the metabolic rate of the body

Identifier: MP:0003502
Synonyms: hyperthyroidism; increased activity of thyroid
Parent terms: is a abnormal thyroid gland physiology

Genes whose perturbation gives this phenotype (3):
- Thra (thyroid hormone receptor alpha): Thra<tm2Ven>/Thra<tm2Ven> PMID:11731613; Thra<tm2Ven>/Thra<+> PMID:11731613
- Adgra1 (adhesion G protein-coupled receptor A1): Adgra1<tm1.1Zgwg>/Adgra1<tm1.1Zgwg> PMID:33824276
- Thrb (thyroid hormone receptor beta): Thrb<tm1Df>/Thrb<tm1Df> PMID:8670802; Thrb<tm3Few>/Thrb<tm3Few> PMID:12925699; Thrb<tm1Olc>/Thrb<tm1Olc> PMID:17327419
